Set: alcohol dependence
Species: Homo sapiens
Database: Harmonizome dataset DISEASES Text-mining Gene-Disease Association Evidence Scores
Description: A primary, chronic disease with genetic, psychosocial, and environmental factors influencing its development and manifestations. The disease is often progressive and fatal. It is characterized by impaired control over drinking, preoccupation with the drug alcohol, use of alcohol despite adverse consequences, and distortions in thinking, most notably denial. Each of these symptoms may be continuous or periodic. (Morse & Flavin for the Joint Commission of the National Council on Alcoholism and Drug Dependence and the American Society of Addiction Medicine to Study the Definition and Criteria for the Diagnosis of Alcoholism: in JAMA 1992;268:1012-4). Disorders related to or resulting from abuse or mis-use of alcohol. (Experimental Factor Ontology, EFO_0003829)
Set type: disease
Association: gene-disease associations from automated text-mining of biomedical literature
Measurement: association by text-mining

Genes (320):
GABRA2 ADH1B ALDH2 ADH4 SLC6A4 DRD2 ADH7 OPRM1 GGT1 ANKK1 GABRB1 HTR1B ADH1A ADH6 GABRG1 CHRM2 SLC6A3 DRD4 NKAIN1 OPRD1 HTR2A OPRK1 CRH TF GABRA6
NPY FGD1 GGT2P PHF3 CHRNA5 GRIK3 MAOA KCNJ9 SERINC2 DRD1 PDYN CHRNB4 PCNX1 CRHR1 CNR1 ANKRD7 FSIP2 TESK2 OR51L1 ALDH1A1 TAS2R16 BDNF GABRA1 GABBR1 GHRL
GABRB2 POMC DRD3 HTR7 GRIN2B TPH2 CYP2E1 C1QTNF7 MTIF2 TTC12 COMT CHRNA3 NRDC HTR3B TPH1 MAOB IPO11 GOT1 PKNOX2 GOLM2 GOT2 CCDC63 GABRG2 LINC02694 CHRNB3
GRM3 ALDH1L2 SRRD ARID5A GRIK1 DTWD2 TMEM108 PNOC CMTM8 THSD7B GRM7 C15orf32 OSBPL5 PTP4A1 GABRG3 ADCY2 SNCA CHRNA4 UBAP2 KCNJ6 HTR3A GABRA4 TAGLN3 HTR2C NPY2R
ASTN1 HTR1A MAMSTR ZCCHC14 MANEA GRIN2A GABRB3 CHRNA10 STON2 DSCAML1 OPN3 NDST4 TAS2R38 SGIP1 GHSR ALDH3B2 TACR1 PECR UTP20 DCXR ARC ABLIM1 NKAIN2 LILRA1 KLF11
GLRA3 HECTD4 SLC6A9 SLC6A5 GABBR2 SLC6A2 GRM8 THEMIS AUTS2 GAD1 GPR55 GABRA5 ADRA2A ADCY7 TAP1 CAMK4 CRHBP KCNMA1 GABRR2 EYS ARL15 GRIN1 SLCO3A1 SLC1A2 SDHAF3
CSMD2 RFX4 DKK2 LEP MREG CHRNB2 AGPS GRID1 MEA1 ANAPC1 ALDH9A1 NAP1L4 PENK LVRN CHRNA9 SRD5A1 GABRR1 TNN CREB1 GABRP UNC79 ZNF699 KPNA3 PDE10A FTO
DNASE2B PLCL1 DBH MGLL GRIA3 KCNB2 DBI CINP MAP3K9 HOMER2 PRL PRKG2 NALCN DUSP8 GATA4 FAAH DRD5 NPS HRH3 TRH NFKB1 HES2 SGCE H6PD SLC35B4
RGS19 LARS1 MARK1 ADCY8 GPD1L CHRNA2 APOBEC3A CBARP GLUD2 GAGE12F OPRL1 PIGG FGD4 KDM4C NEUROD2 CCKBR GRIA4 GRIA2 GAL ADH5 ANKS1A TH HTR5A HYLS1 NPY5R
PATJ HTR2B GRM2 GRIA1 NR4A2 CRHR2 EFNA5 SYNE1 KANK1 GAD2 CCDC88A SALL2 GALR3 SLC27A2 RNASE2 TIPARP UCN3 TFIP11 PHLDA2 SLC18A2 SLC19A3 CHRNA6 SLC7A11 KCNQ5 PDLIM5
OR10R2 NLGN4X DACT3 CCKAR AKAP9 NRXN3 AKR1C3 NGF APOBEC3B RXRB ITGAD RNF19B SEMA5A CNOT2 NPPA BMAL1 ACSL4 CAMK2A ALDH7A1 CNTN4 CNTN6 MAP6 FBXO2 GRM1 TOR1A
TAC1 NCAM1 NFYA CYTL1 AKR7A3 CHRNB1 CNR2 SKI NPY1R PNPLA3 CDH13 GALR1 TAC3 BMAL2 LTBP1 ALLC SLC1A3 ADCY1 GALR2 FOS ADCY3 CHRM1 PER2 BPI THAP1
LRP8 AVP LATS1 LMO1 GRIK4 GAGE12I ALYREF SKP1 GRM5 HOMER1 CD4 P2RX4 CYP2A13 OPA3 C1QBP SOS1 TACR3 ADCYAP1 HIP1 ADCY5
